# positive regulation of macrophage derived foam cell differentiation (GO:0010744)

Organism: Mus musculus
Source: miEAA, GO Annotations mature

microRNAs (1):
mmu-miR-155-5p
